# Leber plus disease

Organism: Danio rerio
Source: Alliance of Genome Resources disease annotations
Evidence codes: IEA electronic annotation

A syndrome characterized by Leber's hereditary optic neuropathy in combination with other serious systemic or neurological abnormalities.

Associated genes (1):
- prickle3 (prickle homolog 3): implicated via orthology, IEA based on Prickle3 (Mmu)

Further genes annotated to more specific terms (2):
- mecr (mitochondrial trans-2-enoyl-CoA reductase)
- mt-atp6 (ATP synthase 6, mitochondrial)

Identifier: DOID:0111754
Synonyms: LHON plus disease
Parent terms: is a syndrome; is a Leber hereditary optic neuropathy
Child terms with annotated genes: Leber hereditary optic neuropathy and dystonia (1); Leber hereditary optic neuropathy with demyelinating disease of CNS (1)
